Organism: Homo sapiens
Source: GenCC gene-disease validity submissions

Genes (1):
- CEP250 (centrosomal protein 250): limited (autosomal recessive, Ambry Genetics); strong (autosomal recessive, Ambry Genetics); strong (autosomal recessive, Labcorp Genetics (formerly Invitae)) PMID:24780881 PMID:29718797; strong (autosomal recessive, G2P) PMID:24780881 PMID:28005958; 1 more

Disease: cone-rod dystrophy and hearing loss 2
Identifier: MONDO:0020780
